negative regulation of behavior
Rattus norvegicus, Gene Ontology annotations

Any process that stops, prevents, or reduces the frequency, rate or extent of behavior, the internally coordinated responses (actions or inactions) of whole living organisms (individuals or groups) to internal or external stimuli.

Identifier: GO:0048521
Synonyms: down regulation of behavior; down-regulation of behavior; downregulation of behavior
Parent terms: is a regulation of behavior; is a negative regulation of multicellular organismal process
Regulates: negatively regulates behavior
Child terms with annotated genes: negative regulation of circadian sleep/wake cycle, sleep (7); negative regulation of locomotion involved in locomotory behavior (4); negative regulation of male mating behavior (2); negative regulation of locomotor rhythm (1); negative regulation of circadian sleep/wake cycle, wakefulness (2); negative regulation of feeding behavior (21); negative regulation of behavioral fear response (3)
Aspect: biological process
Evidence codes: IDA direct assay

Genes annotated directly (1):
- Esr2 (estrogen receptor 2): involved in, IDA PMID:15514081

Further genes annotated to more specific terms (35):
- Ada (adenosine deaminase)
- Adora1 (adenosine A1 receptor)
- Arrdc3 (arrestin domain containing 3)
- Cartpt (CART prepropeptide)
- Cck (cholecystokinin)
- Crh (corticotropin releasing hormone)
- Crhr1 (corticotropin releasing hormone receptor 1)
- Crhr2 (corticotropin releasing hormone receptor 2)
- Dbn1 (drebrin 1)
- Drd1 (dopamine receptor D1)
- Drd2 (dopamine receptor D2)
- Fto (FTO, alpha-ketoglutarate dependent dioxygenase)
- Ghrl (ghrelin and obestatin prepropeptide)
- Ghsr (growth hormone secretagogue receptor)
- Ins2 (insulin 2)
- Insr (insulin receptor)
- Lepr (leptin receptor)
- Mc4r (melanocortin 4 receptor)
- Mecp2 (methyl CpG binding protein 2)
- Napepld (N-acyl phosphatidylethanolamine phospholipase D)
- Nmu (neuromedin U)
- Npsr1 (neuropeptide S receptor 1)
- Npy2r (neuropeptide Y receptor Y2)
- Nr3c1 (nuclear receptor subfamily 3, group C, member 1)
- Ptger1 (prostaglandin E receptor 1)
- Ptger3 (prostaglandin E receptor 3)
- Ptger4 (prostaglandin E receptor 4)
- Pyy (peptide YY)
- Retn (resistin)
- Rspo1 (R-spondin 1)
- Trh (thyrotropin releasing hormone)
- Trpc2 (transient receptor potential cation channel subfamily C member 2)
- Ttc21b (tetratricopeptide repeat domain 21B)
- Ucn (urocortin)
- Xndc1n (XRCC1 N-terminal domain containing 1, N-terminal like)
